Organism: Homo sapiens
Source: miEAA, miRTarBase mature

microRNAs (24):
hsa-miR-1-3p hsa-miR-124-3p hsa-miR-1244 hsa-miR-138-5p hsa-miR-145-5p hsa-miR-153-5p hsa-miR-155-5p hsa-miR-194-5p hsa-miR-199a-5p hsa-miR-204-5p hsa-miR-208a-5p hsa-miR-208b-5p hsa-miR-216b-3p hsa-miR-218-5p hsa-miR-27b-5p hsa-miR-30a-5p hsa-miR-338-3p hsa-miR-411-5p hsa-miR-412-3p hsa-miR-506-3p hsa-miR-587 hsa-miR-603 hsa-miR-615-3p hsa-miR-8485

microRNA set: CDH2
